GO term: ethanolamine transport
Species: Mus musculus
Database: Gene Ontology annotations
Description: The directed movement of ethanolamine into, out of or within a cell, or between cells, by means of some agent such as a transporter or pore. Ethanolamine (2-aminoethanol, monoethanolamine) is an amino alcohol that occurs widely in living organisms as a constituent of certain types of phospholipids, such as phosphatidylethanolamine.
Identifier: GO:0034229
Synonyms: 2-aminoethanol transport; monoethanolamine transport
Parent terms: is a amine transport; is a organic hydroxy compound transport
Aspect: biological process
Evidence codes: IEA electronic annotation; ISO sequence orthology; ISS sequence or structural similarity

Genes annotated directly (4):
- Slc44a2 (solute carrier family 44, member 2): involved in, ISS; IEA; ISO
- Flvcr2 (feline leukemia virus subgroup C cellular receptor 2): involved in, IEA
- Flvcr1 (feline leukemia virus subgroup C cellular receptor 1): involved in, IEA
- Slc44a1 (solute carrier family 44, member 1): involved in, ISS; ISO
